Organism: Homo sapiens
Source: Harmonizome dataset GeneSigDB Published Gene Signatures
Set type: PubMedID
Association: gene-PubMedID associations by PubMedID of publication reporting gene signature
Measurement: association by data aggregation

Genes (20):
- TIMP1 (TIMP metallopeptidase inhibitor 1)
- PDGFA (platelet derived growth factor subunit A)
- ACTB (actin beta)
- SOD2 (superoxide dismutase 2)
- VEGFD (vascular endothelial growth factor D)
- IL1B (interleukin 1 beta)
- TGFB1 (transforming growth factor beta 1)
- TP53 (tumor protein p53)
- IL6 (interleukin 6)
- ICAM1 (intercellular adhesion molecule 1)
- THBD (thrombomodulin)
- NFKB1 (nuclear factor kappa B subunit 1)
- FN1 (fibronectin 1)
- SFTPA1 (surfactant protein A1)
- VCAM1 (vascular cell adhesion molecule 1)
- CCL3 (C-C motif chemokine ligand 3)
- MAPK9 (mitogen-activated protein kinase 9)
- NOS2 (nitric oxide synthase 2)
- HMOX2 (heme oxygenase 2)
- IFNG (interferon gamma)

Gene set: 11114790-Table1
Study: PMID:11114790
Link: http://genesigdb.org/genesigdb/signaturedetail.jsp?signatureId=11114790-Table1
